Gene list: polarization
Species: Homo sapiens
Database: Harmonizome dataset GeneRIF Biological Term Annotations
Set type: biological term
Association: gene-biological term associations from literature-supported statements describing functions of genes
Measurement: association by literature curation

Genes (177):
KIDINS220, CCL3, CTAG1B, TLR4, MIA, PIK3CD, SYK, FN1, TRIP10, ITGAM, RHOT1, VHL, TIRAP, MAP1B, SIGIRR, ROCK1, PTPN22, ADIPOR1, ZBP1, ADIPOR2, IL18, INPPL1, RDX, ITGB2, LALBA,
CCR5, IGF1R, SH2D1A, ARHGEF2, HTR2B, CD274, CXCL12, CD81, FCGR3A, MARK2, CD63, LSP1, AKT1, FLOT1, EPO, IRF5, FAS, IL17A, FLOT2, GSTT1, MYO5B, ICAM3, STK26, IL33, S1PR1,
BAIAP2, KAT5, TM4SF1, ZAP70, TGFB1, STIP1, PPARG, OLR1, ATP2B2, FYN, RAB11A, ITGAL, NCK1, HMGB1, CD4, CSPG4, DEFB103B, TNFSF4, KDM6B, CTSS, PRKCE, STK11, SFTPA1, LGALS9, PRKCD,
CD28, DEFB103A, CCL22, DYNLL1, STAT3, STAT1, CAB39, CD244, IRF1, GIPC1, IL12A, PIK3CG, PPP1CA, IDO1, IL4, PLEKHG6, TLR6, LCP2, NFKB1, CCR1, HLA-A, TLR7, PLA2G4C, LGALS1, EPHA2,
ITK, CCL26, TLR1, CDC42, AKAP9, IRF4, DAPK2, MRC1, IL21, PMEL, AURKA, STAT6, CDH1, RHOA, TBX21, CA2, CXCL8, IL10, TIMD4, MSN, HRG, NODAL, TNS1, ESR1, CLDN7,
MYH10, LYN, IL27, SHPK, TOR1A, CCR2, CCL5, NOD1, UBE3A, KCNQ1, GSK3B, RAPGEF3, PARD6A, NDN, KLF4, FBF1, TSLP, MAPKAPK2, ICAM1, DKK1, BCR, AHSG, SOCS3, PXN, CXCL10,
HTR7, PLEC, ANPEP, TLR2, DLC1, PRKCA, COL1A1, STRADA, CCL2, MIR124-1, VAV1, CAPN2, IL6, FGFR2, IQGAP1, HNF1A, PGF, CFLAR, CXCR4, GOLGA2, MUC1, JAKMIP1, CD209, RAC1, KIF2C,
EZR, CD86
